Organism: Homo sapiens
Source: Enrichr library HuBMAP ASCT plus B augmented w RNAseq Coexpression
Set type: marker genes of a cell type
Resource: https://hubmapconsortium.github.io/ccf-asct-reporter/

Genes (100):
HSPB2-C11orf52 POSTN ABCA8 DKK3 DPT APLNR GRIA3 OPCML PENK OLFML3 CXCL14 C1QTNF5 LAMA2 RCAN2 PAMR1 TIMP3 BGN FAM13C PDGFRA PRRX1 LUM CNTN3 TCEAL7 SULF1 ADGRL4
ID4 TEK HEPH BOC CXCL12 SYNPO2 EFS ISLR SPARCL1 ZNF423 HSPB2 RSPO3 RUNX1T1 FMOD MRGPRF GALNT15 NTRK2 LDB2 MFAP4 COL1A2 FGF10 FIBIN SEMA6D PCDH18 DAAM2
SMOC2 PDZRN3 NTM STMN2 THY1 CDH11 TMEM132C APCDD1 RASL12 PLPP3 FBXL7 IGFBP5 SEMA5A TMEM47 COL16A1 LMOD1 MEDAG CPXM2 ADAM33 DOK5 SVEP1 SGCD FNDC1 GJA1 VSTM4
PTN ANGPTL2 COL3A1 HSPB6 THBS2 PRELP TRIL SLIT3 PLPPR4 SOD3 EDNRA ELN FRZB DCN PODN NDN CRYAB ATP1A2 NFASC C1S EDNRB CADM3 PDGFRB MXRA5 SFRP2

Gene list: Inh L3-6 Vip Zim2-As1 (id:319)
